# corticosterone methyloxidase deficiency 1

Organism: Rattus norvegicus
Source: Rat Genome Database disease ontology annotations
Evidence codes: ISO sequence orthology

An adrenal gland disease that is characterized by excessive amounts of sodium released in the urine, along with insufficient release of potassium in the urine, usually beginning in the first few weeks of life.

Genes annotated directly (2):
- Cyp11b3 (cytochrome P450, family 11, subfamily b, polypeptide 3): ISO from CTD; ISO from OMIM; ISO from ClinVar PMID:10720073
- Elac2 (elaC ribonuclease Z 2): ISO from ClinVar PMID:28492532

Identifier: DOID:0080626
Synonyms: 18-alpha hydroxylase deficiency; 18-hydroxylase deficiency; 18-oxidase deficiency; Aldosterone deficiency 1; Aldosterone deficiency due to defect in 18-hydroxylase; ALDOSTERONE DEFICIENCY DUE TO DEFECT IN STEROID 18-HYDROXYLASE
Parent terms: is a autosomal recessive disease; is a Hypoaldosteronism
